Organism: Saccharomyces cerevisiae
Source: YeastEnrichr library GO Biological Process 2018
Set type: genes annotated to a Gene Ontology biological process

Genes (10):
- DBP10 (ATP-dependent RNA helicase DBP10)
- NIP7 (ribosome biosynthesis protein NIP7)
- NOG1 (putative GTPase NOG1)
- NOP2 (rRNA (cytosine-C5-)-methyltransferase NOP2)
- RLP24 (ATPase-activating ribosome biosynthesis protein)
- RPF2 (rRNA-binding ribosome biosynthesis protein RPF2)
- RPL24A (60S ribosomal protein eL24 RPL24A)
- RPL24B (60S ribosomal protein eL24 RPL24B)
- SPB4 (ATP-dependent RNA helicase SPB4)
- TIF6 (translation initiation factor 6)

Set: assembly of large subunit precursor of preribosome (GO:1902626)
